Disease: hypomyelinating leukodystrophy 5
Species: Caenorhabditis elegans
Database: Alliance of Genome Resources disease annotations
Description: A hypomyelinating leukodystrophy characterized by autosomal recessive inheritance of congenital cataract, progressive neurologic impairment, and diffuse myelin deficiency that has material basis in homozygous mutation in the FAM126A gene on chromosome 7p15.
Identifier: DOID:0060793
Synonyms: HLD5; HYCC1-RELATED CONDITION; hypomyelination and congenital cataract; hypomyelination and congenital cataract: HCC; hypomyelination-congenital cataract syndrome
Parent terms: is a autosomal recessive disease; is a hypomyelinating leukodystrophy; is a cataract
Evidence codes: IEA electronic annotation

Associated genes (1):
- D1069.3 (COP9 signalosome complex subunit 3;Hyccin): implicated via orthology, IEA based on HYCC1 (Hsa), Hyccin (Dme)
